Gene list: exposed
Species: Homo sapiens
Database: Harmonizome dataset GeneRIF Biological Term Annotations
Set type: biological term
Association: gene-biological term associations from literature-supported statements describing functions of genes
Measurement: association by literature curation

Genes (434):
ABCA1 ABCB1 ABCB11 ABCC2 ABCG1 ABL1 ACE ACSL3 ADAMTS13 ADH1B ADH1C ADH5 ADM ADRB2 AGER AHRR AICDA AKR1C3 AKT1 ALAD ALB ALDH1A1 ALOX5 ANXA1 ANXA11
ANXA2 APCS APEX1 APOA1 APOB APOE ARHGAP1 ARL6IP5 ARNT AS3MT ATF2 ATM ATP2A2 B2M BAX BCL2 BCL2L1 BDNF BECN1 BID BLM BMP2 BMP4 BMP7 BNIP3
BRCA1 BRCA2 BSG BST2 BTNL2 BTRC CA2 CALR CAPG CAPN1 CASP3 CASP8 CASR CAT CAV1 CCL2 CCL20 CCL21 CCL5 CCN2 CCND1 CCNE1 CCR2 CCR5 CD14
CD163 CD34 CD4 CD40LG CD44 CD81 CDH1 CDH5 CDK1 CDKN1A CDKN2A CDKN2B CENPS CFAP91 CHEK2 CLIP2 CNR1 COL1A1 COL1A2 COL3A1 COL5A1 COMP COMT CREB1 CRHR1
CRP CRYAB CSRP3 CTLA4 CXCL10 CXCL12 CXCL8 CXCR3 CXCR4 CYBA CYBB CYGB CYP1A1 CYP2C9 CYP2E1 CYP3A4 CYP3A5 DAO DAOA DEFA1B DEFB4A DGCR2 DGKA DGKZ DIABLO
DICER1 DLL4 DNMT3A DRD4 DUSP10 EDN1 EGFR EGR1 ENO2 EPHX1 EPO ERBB2 ERCC2 ERCC3 ESR1 F11 F13A1 F3 F5 F8 F9 FASTKD3 FBN1 FGA FGB
FGG FHIT FLG FLT1 FLT3 FMOD FN1 FOS FOSB FOXO1 FOXO3 FOXP3 FPGS FTO G6PD GABRG2 GAPDH GCLC GNAS-AS1 GNMT GRB2 GRPR GSR GSTM1 GSTO1
GSTP1 GSTT1 H2AX HAS2 HBA1 HGF HIF1A HLA-B HMGB1 HMOX1 HPX HSP90AA1 HSPA1B HSPA1L HSPA4 HSPB1 HSPD1 HTR3A IAPP ICAM1 IDH1 IDO1 IFNAR1 IFNG IGF1
IGFBP3 IGFBP7 IGL IL10 IL13 IL15 IL17A IL18 IL1B IL1RN IL22 IL33R IL4 IL5 IL6 ILK INSIG2 ITGA2B ITGA3 ITGAM ITGAX ITGB1 ITGB3 JUN KCNA3
KCNB1 KCNH2 KCNQ1 KDR KIR3DS1 KIT KL KLF2 KLRK1 KRAS KRT10 LAMC2 LATS1 LDHA LEP LETM1 LGALS1 LMTK2 LRP1 LYN MAOA MAP1LC3A MAP3K5 MAP3K7 MAP3K8
MAP6 MAPK1 MAPK11 MAPK14 MAPK3 MAPK8 MBP MCL1 MEG3 MIF MIR140 MIR155 MIR21 MIR27B MIR302A MMP1 MMP2 MMP3 MMP7 MMP9 MPO MSH2 MT3 MTHFR MTOR
MUC2 MUC5AC MUTYH NCOR2 NCS1 NDRG1 NEFL NEIL2 NET1 NFAT5 NFE2L2 NFKB1 NOS2 NOS3 NOTCH1 NOTCH2 NOTCH3 NOTCH4 NPC1 NPY NQO1 NRP1 NUPR1 OCLN OGG1
OPRL1 P2RY12 P2RY6 PARK7 PARP1 PCNA PDCD6 PDGFD PECAM1 PEX11G PF4 PIK3R2 PLA2G2A PLA2G6 POLG POLH POLI PON1 PON2 POT1 PPARD PPARGC1A PRKCA PRKCB PRKCD
PRNP PRSS1 PSEN1 PSME3 PTGDR2 PTGES PTGS2 PTPN22 RAC1 RAD23B RASAL1 RELA RETN RGS19 RHOA RNASE3 RTN4R S100A11 SCD SCGB1A1 SELE SERPINA5 SERPINB10 SERPINB5 SERPINF1
SERPINH1 SFTPA1 SFTPC SHC1 SLC11A1 SLC22A2 SLC23A1 SLC23A2 SLC2A1 SLC2A2 SLC5A1 SLC6A3 SLC6A4 SMAD3 SNCA SOAT1 SOD1 SOD2 SOD3 SP1 SPACA4 SPN SRC SSTR2 ST3GAL4
STAT3 STRA13 SULT1A1 SUMO1 TACR2 TACSTD2 TCL1A TF TFPI TG TGFB1 TGM2 TIAM1 TIMP1 TJP1 TLR2 TLR3 TLR4 TLR9 TNF TNFRSF10A TNFRSF10B TNFSF10 TNFSF13 TNFSF13B
TNPO3 TOP1 TP53 TP53BP1 TPBG TPMT TPO TRAF3 TRPC3 TRPC6 TRPM7 TRPV1 TSC2 TSLP UCP2 UGT1A1 UGT1A7 UNG UVRAG VCAM1 VDR VEGFA VEGFC VLDLR VWF
WRN WWTR1 XPA XPC XRCC1 XRCC3 XRCC4 YY1AP1 ZNF443
